Transcription factor: HNF4G (hepatocyte nuclear factor 4 gamma)
Species: Homo sapiens
Database: DoRothEA
Confidence scale: A (highest, curated) to E (lowest, predicted from motifs or co-expression)

Confidence C, positive mode of regulation (56):
STK24, IQGAP2, AGXT, ABLIM1, CD99, BCAS3, FLNB, SORBS1, DUSP9, MYO18A, DOK4, GRAMD4, AKR1C4, ALDH3B1, KCNAB2, ACOT7, WNK2, PLEC, HNF1B, ALDH1A1, CPQ, SLCO2B1, RREB1, MYLK, SPHK1,
HNF1A, WWC1, CYP2D6, RNF43, SPATS2L, RAB11FIP4, SERPINA1, SHBG, HSD17B2, CREB3L3, NEDD4L, KDM6B, RBM47, TMEM37, ATP8B1, VAMP5, ATP2B2, ABAT, SELENOP, APOA4, SEC14L1, TACC2, EHF, RGS3, NCOA4,
HPCAL1, BCOR, ATP11A, ALDH2, TMPRSS2, ERBB3
